Organism: Canis lupus familiaris
Source: Gene Ontology annotations
Aspect: cellular component
Evidence codes: IBA biological aspect of ancestor; IDA direct assay; IEA electronic annotation; ISS sequence or structural similarity

Genes annotated directly (11):
- AHNAK (AHNAK nucleoprotein): colocalizes with, IEA
- ANXA13 (annexin A13): located in, IDA PMID:10862718; IDA PMID:9744874
- CAPN2 (calpain 2): colocalizes with, IEA
- CLN3 (CLN3 lysosomal/endosomal transmembrane protein, battenin): located in, IEA; ISS
- GP6 (glycoprotein VI platelet): is active in, IEA
- GPC1 (glypican 1): colocalizes with, IEA | located in, IEA
- MAL (mal, T cell differentiation protein): located in, IDA (part of epithelial cell) PMID:23264465
- PRNP (prion protein): colocalizes with, ISS | is active in, IBA | located in, IEA
- TLR2 (toll like receptor 2): located in, IEA; ISS
- TPP1 (tripeptidyl peptidase 1): located in, IEA; ISS
- ZAP70 (zeta chain of T cell receptor associated protein kinase 70): colocalizes with, IEA

Genes annotated directly: located in, IEA (101):
PLCG2, ARID3A, ADGRG1, CBLB, SLC1A1, ANGPT1, MYADM, ADCY8, RTN4RL1, RAP2B, SLC6A4, SLC39A6, SLC2A1, APP, BTK, A0A8I3PYI8, IKBKB, LOC102152873, TRPC4, TLR1, PLPP3, VDAC1, PSEN1, HPSE, CXADR,
JAK2, KCNE3, PARK7, EPHB1, PPP2CA, TAOK3, CD36, LCK, PTPRC, STX12, P2RX1, STOML3, SLC9A1, KCNQ1, ITGB2, CD4, ORAI1, TNF, STOML1, CAV3, ARID3C, LAMTOR1, FAS, SMURF2, SYNJ2,
FURIN, RAB5A, ABCA1, CAVIN1, RTN4RL2, EGFR, DLG1, CAVIN2, PLPP1, FAIM2, ABCB4, BCL10, ERLIN2, OLR1, BACE1, TGFBR2, EEIG1, NOS1, TNFRSF1B, DPP4, PGK1, LRP6, CD79A, PIKFYVE, PPT1,
DAG1, PI4K2A, SLC6A3, LRRK2, RTN4R, MAL2, CARD11, TNFRSF11A, TRPM8, NTSR1, PECAM1, RIT2, STOML2, PLSCR1, HK1, ATP2B4, AKAP5, TRAF2, PODXL, CLIP3, CD14, NPC1, GPM6B, ARC, KCNA5,
PPP2R1B

Genes annotated directly: is active in, IBA | located in, IEA (9):
- PAG1
- CD24 (CD24 molecule)
- CBL (Cbl proto-oncogene)
- A0A8I3Q225
- TNFRSF1A (TNF receptor superfamily member 1A)
- NFAM1 (NFAT activating protein with ITAM motif 1)
- THY1 (Thy-1 cell surface antigen)
- DLC1 (DLC1 Rho GTPase activating protein)
- CBLC (Cbl proto-oncogene C)

Genes annotated directly: located in, ISS; IEA (4):
PDPN GP2 CLN6 CAV1

Further genes annotated to more specific terms (58):
A0A8I3NHW4 A0A8I3SCQ1 ADD2 ADRA1A ADRA1B ADTRP AQP1 ASAH2 BMPR1A BMPR2 CALHM1 CAV2 CAVIN3 CAVIN4 CD177 CDH1 CDH13 CORO1C CTNNB1 ENTPD1 EZR F2R FLOT1 FLOT2 FXYD1
HAS2 HCK HDAC6 HSP90AA1 HTR2A IRS1 ITGAM KCNMA1 KIF18A LCP2 LIPE LOC489647 LRP8 LYPD4 MAPK1 MAPK3 MYO1A NOS3 PACSIN2 PLVAP POPDC1 PRKACA PRKAR1A RECK SCARB1
SCN5A SKAP1 SMO SMPD2 SRC TEX101 TRABD2A TRABD2B

GO term: membrane raft
Any of the small (10-200 nm), heterogeneous, highly dynamic, sterol- and sphingolipid-enriched membrane domains that compartmentalize cellular processes. Small rafts can sometimes be stabilized to form larger platforms through protein-protein and protein-lipid interactions.
Identifier: GO:0045121
Synonyms: lipid raft
Parent terms: is a membrane microdomain
Child terms with annotated genes: plasma membrane raft (78)
